Transcription factor: USF3 (upstream transcription factor family member 3)
Species: Homo sapiens
Database: ChEA3 tissue library, endocrine glands
Content: genes co-expressed with the factor in samples of this tissue

Co-expressed genes (300):
MTRFR, ZNF37A, NOPCHAP1, MBD5, CCDC144BP, ADAM32, ZNF471, ATM, ZBTB20, USP34, NF1, BPTF, CCDC122, CCDC125, SPG11, AKR1B15, FRK, KIAA1328, EPPIN, KLRD1, FBXO15, CYB5R4, VPS13C, SMAD2, EVI5,
ZSCAN30, PHC3, BLTP1, TNRC6B, FER, RPAP2, RP11-536C10.3, BIRC6, CYP3A5, ERVW-1, B4GALNT2, RP11-15J10.8, LCLAT1, NEK4, BRD10, MYO9A, L3MBTL4, ZNF91, INO80D, NCOR1, PLEKHA5, CFLAR, GOLGA4, RABGAP1L, AGO3,
IGFL4, DOCK5, FSIP2, TUT4, DDHD1, AP000769.1, DMXL1, VPS13D, RP11-484L7.2, AC006994.1, WDR7, PIKFYVE, NEGR1, FAM228B, UTRN, RP11-289A15.1, ZNF814, RREB1, ALMS1, USP9X, INTU, MIPOL1, ZNF621, YBX1P3, AVL9,
TPH2, RGPD5, FTO, OMG, HERC1, KPNA5, BRWD1, OR7A19P, MAP3K2, MYCBP2, SETX, AC003989.4, HTR1DP1, KIAA0825, VPS13A, LRIG2, PGM5P2, SENP6, MDM4, ARID1B, PHF3, UBE2CP1, CPLANE1, KCNB1, SHPRH,
ICE2, TEX9, DDX18P5, RP11-124L9.2, RP11-532F6.2, PATJ, PIK3C2A, RGPD8, SETBP1, PHLPP2, AC008072.1, HECTD1, SZT2, RPL17P3, CHD6, SLC5A3, RP11-9J18.1, AC007000.10, RP11-277I20.2, PHIP, RANBP2, AP5S1, HECTD4, DCDC2B, AC124312.1,
KMT2C, KMT2A, SETD2, DYNC2H1, SBF2, AC003989.3, DDX10P1, OPHN1, RPL12P20, VHL, MED13L, RP11-767L7.2, CCDC144A, GOLGA3, RP13-36G14.3, TIGD1, RP4-620E11.4, ATP9B, PPARA, ATP1B1P1, ZNF460, WDFY3, CTC-470E21.1, IFNK, VGLL3,
SYNE2, AP000857.2, MAN1A2, FGF13, AC069063.1, BOD1L1, RALGAPA1, SMG1P3, AC019070.1, MON2, DNAH7, RAB11FIP1P1, SPEN, RPL13P4, OLA1P3, ZNF507, CCNL2P1, MKRN5P, PHB1P6, SMG1P1, ATXN1, TRDMT1, MACF1, ZNF652, RP11-95J11.1,
OTUD4P1, INO80C, TBC1D5, CNOT1, HLA-DPB2, HIPK3, ANKRD12, RP11-712B9.6, RPS26P21, TULP4, RP11-629O1.3, VPS13B, COX5BP3, EP300, RP11-477L16.2, CYP51A1P3, AC008280.1, BICRAL, NBEAL1, RP5-1100E15.4, FAM241A, RP11-124L9.1, FGD6, MTND1P21, RNF169,
KYNU, AKAP13, TRIP11, CTD-2553L13.7, TFPI, RP11-680L20.1, RP11-749H20.3, ATXN3, TASOR2, UBR3, RP11-320P11.1, CUBN, SCAF11, OR52H1, FCF1P5, AC069063.2, TMEM212, STK33, ZNF280D, CTD-2339M3.1, RP11-220I1.4, AC104058.1, PRSS48, EFCAB6, ZBTB44,
RALGAPA2, HINT2P1, RP11-114N19.5, RICTOR, CFAP69, ZC3H11D, FCRL5, USP33, PTPRS, AC114812.10, ZNF532, PREX2, RP11-317B17.4, LRBA, NDUFA3P2, AC007679.4, HMGN1P12, RP11-231N9.1, MTND2P11, MTR, PCM1, ADAMTSL3, CDK13, UNC80, SNRPGP18,
RP11-445J14.1, ACSM2A, RP4-593M8.1, NDUFS5P1, ZZEF1, ARFGEF2, NFIA, DNAJC16, BAZ2B, RP4-809F4.1, RP11-117N2.2, REL, RP11-201O14.2, RP11-98J23.1, HOOK3, ARID2, HUWE1, AKT3, ZNF808, AFG2A, ZNF859P, RP11-17E4.1, OR2A3P, ZZZ3, PCLO,
PCDHGB9P, TFDP2, MDN1, CCSER1, MRPL57P8, RP11-56H7.2, NR2C2, PPP1R8P1, CHD7, VCPIP1, RP11-106E7.1, ERCC6L2, CEP350, FMN1, RPS20P31, AHNAK, PCNX1, BNIP3P42, ZNF516, C12orf76, NIPBL, RP11-335E14.1, SF3A3P1, RP11-384A12.1, POTEC
